medulla layer
Drosophila melanogaster, FlyBase phenotype annotations (phenotypic class, or the anatomical structure affected)

Any synaptic neuropil layer (FBbt:00040008) that is part of some medulla (FBbt:00003748).

Identifier: FBbt:00048343
Parent terms: is a synaptic neuropil layer; part of medulla
Child terms with annotated genes: outer medulla (9); medulla layer M1 (1); medulla layer M2 (3); medulla layer M3 (5); medulla layer M5 (3); medulla layer M6 (4); medulla serpentine layer (3); inner medulla (4); medulla layer M8 (1); medulla layer M9 (2); medulla layer M10 (3); plexiform medulla (9)

Genes whose perturbation gives this phenotype (2):
- PlexA (Plexin A): PlexA<ΔSema> (P-stage) PMID:38738602
- Sema1a (Semaphorin 1a): Sema1a<k13702> (P-stage) PMID:38738602

Further genes annotated to more specific terms (8):
loaf, seq, Lrrk, erm, Liprin-alpha, CadN, vvl, ey
